MSC2530818
Homo sapiens, Probes & Drugs

Targets (7):
- CCNC (cyclin C): biochemical pActivity 8.59
- CDK19 (cyclin dependent kinase 19): inhibitor
- CDK8 (cyclin dependent kinase 8): inhibitor; biochemical pActivity 8.5; cellular pActivity 8.05
- CDK9 (cyclin dependent kinase 9): biochemical pActivity 8.4
- DRD2 (dopamine receptor D2): biochemical pActivity 5.07
- GSK3A (glycogen synthase kinase 3 alpha): biochemical pActivity 6.16
- SLC6A3 (solute carrier family 6 member 3): cellular pActivity 5.07
